microRNA set: DDA1
Species: Homo sapiens
Database: miEAA, miRTarBase mature

microRNAs (90):
hsa-miR-1275, hsa-miR-1321, hsa-miR-1343-5p, hsa-miR-140-3p, hsa-miR-182-3p, hsa-miR-188-3p, hsa-miR-194-3p, hsa-miR-2278, hsa-miR-2682-5p, hsa-miR-3148, hsa-miR-3150a-3p, hsa-miR-3175, hsa-miR-34a-5p, hsa-miR-34b-5p, hsa-miR-34c-5p, hsa-miR-3622b-5p, hsa-miR-3688-5p, hsa-miR-4270, hsa-miR-4278, hsa-miR-4294, hsa-miR-4433a-3p, hsa-miR-4441, hsa-miR-4447, hsa-miR-4466, hsa-miR-4472,
hsa-miR-4474-3p, hsa-miR-4481, hsa-miR-449a, hsa-miR-449b-5p, hsa-miR-449c-5p, hsa-miR-4514, hsa-miR-4519, hsa-miR-4524a-3p, hsa-miR-4525, hsa-miR-4651, hsa-miR-4665-5p, hsa-miR-4667-5p, hsa-miR-4692, hsa-miR-4700-5p, hsa-miR-4716-3p, hsa-miR-4717-5p, hsa-miR-4723-5p, hsa-miR-4739, hsa-miR-4745-5p, hsa-miR-4747-5p, hsa-miR-4756-5p, hsa-miR-5010-5p, hsa-miR-505-5p, hsa-miR-5196-5p, hsa-miR-532-3p,
hsa-miR-5698, hsa-miR-6077, hsa-miR-608, hsa-miR-6089, hsa-miR-6124, hsa-miR-625-5p, hsa-miR-637, hsa-miR-6501-3p, hsa-miR-6732-5p, hsa-miR-6749-3p, hsa-miR-675-5p, hsa-miR-6751-5p, hsa-miR-6752-5p, hsa-miR-6754-5p, hsa-miR-6756-5p, hsa-miR-6763-5p, hsa-miR-6766-5p, hsa-miR-6776-5p, hsa-miR-6794-5p, hsa-miR-6803-5p, hsa-miR-6805-5p, hsa-miR-6808-5p, hsa-miR-6825-5p, hsa-miR-6827-5p, hsa-miR-6835-5p,
hsa-miR-6842-5p, hsa-miR-6861-5p, hsa-miR-6870-5p, hsa-miR-6889-5p, hsa-miR-6893-5p, hsa-miR-7108-5p, hsa-miR-7110-5p, hsa-miR-7111-5p, hsa-miR-7155-5p, hsa-miR-764, hsa-miR-8089, hsa-miR-891a-3p, hsa-miR-92a-2-5p, hsa-miR-939-5p, hsa-miR-940
